interleukin-22 binding
Rattus norvegicus, Gene Ontology annotations

Binding to interleukin-22.

Identifier: GO:0042017
Synonyms: IL-22 binding
Parent terms: is a cytokine binding
Aspect: molecular function
Evidence codes: ISO sequence orthology

Genes annotated directly (1):
- Il22ra2 (interleukin 22 receptor subunit alpha 2): enables, ISO
